cytosolic large ribosomal subunit
Xenopus tropicalis, Gene Ontology annotations

The large subunit of a ribosome located in the cytosol.

Identifier: GO:0022625
Parent terms: is a large ribosomal subunit; part of cytosolic ribosome
Aspect: cellular component
Evidence codes: IBA biological aspect of ancestor; IEA electronic annotation

Genes annotated directly (3):
- rpl35 (ribosomal protein L35): part of, IEA
- rplp2 (ribosomal protein lateral stalk subunit P2): part of, IEA
- rplp2l (60s acidic ribosomal protein p2 like): part of, IEA

Genes annotated directly: part of, IEA; IBA (15):
- rpl12 (ribosomal protein L12)
- rpl18a (ribosomal protein L18a)
- rpl19 (ribosomal protein L19)
- rpl21 (ribosomal protein L21)
- rpl23a (ribosomal protein L23a)
- rpl27a (ribosomal protein L27a)
- rpl3 (ribosomal protein L3)
- rpl30 (ribosomal protein L30)
- rpl35a (ribosomal protein L35a)
- rpl37 (ribosomal protein L37)
- rpl37a (ribosomal protein L37a)
- rpl7 (ribosomal protein L7)
- rpl7a (ribosomal protein L7a)
- rpl8 (ribosomal protein L8)
- rplp1 (ribosomal protein, large, P1)

Genes annotated directly: part of, IBA (27):
rpl28, rpl17, rpl36a, rplp0, rpl36, rpl10, rpl32, rpl27, rpl38, rpl34, rpl26l1, rpl13a, rpl9, rpl3l, rpl15, rpl18, rpl13, rpl29, rpl6, rpl14, rpl23, rpl31, rpl4, rpl7l1, rpl10a,
rpl24, rpl11
